Organism: Xenopus tropicalis
Source: Alliance of Genome Resources disease annotations
Evidence codes: IEA electronic annotation

Associated genes (1):
- gls (glutaminase): implicated via orthology, IEA based on GLS (Hsa)

Disease: CASGID syndrome
A syndrome characterized by an elevated glutamate to glutamine ratio and impaired intellectual development with the variable features of infantile cataract, skin abnormalities, seizures, and progressive spastic quadriplegia that has material basis in heterozygous mutation in the GLS gene, which encodes glutaminase, on chromosome 2q32.
Identifier: DOID:0061156
Synonyms: CASGID; infantile cataract, skin abnormalities, glutamate excess, and impaired intellectual development
Parent terms: is a autosomal dominant disease; is a intellectual disability; is a syndrome; is a cataract; is a Skin Abnormalities; is a amino acid metabolic disorder
